PD230840
Homo sapiens, Probes & Drugs

Targets (4):
- ADRB2 (adrenoceptor beta 2): biochemical pActivity 6.24
- MAPT (microtubule associated protein tau): biochemical pActivity 4.6
- LMNA (lamin A/C): biochemical pActivity 4.7
- PTPN11 (protein tyrosine phosphatase non-receptor type 11): biochemical pActivity 5.3
